Phenotype: salivary gland
Species: Drosophila melanogaster
Database: FlyBase phenotype annotations (phenotypic class, or the anatomical structure affected)
Description: Paired secretory organ connected to the atrium via the salivary duct. It is essentially composed of two cell types: cuboidal epithelial duct cells that form tubes connecting the secretory cells to the larval mouth; and secretory cells that synthesize and secrete high levels of protein (Andrew et al., 2000).
Identifier: FBbt:00005382
Parent terms: is a gland; part of foregut
Child terms with annotated genes: embryonic/larval salivary gland (140); adult salivary gland (2)

Genes whose perturbation gives this phenotype (44):
- efe (efendi): efe<89>; efe<89> PMID:9283598; efe<11> PMID:9283598
- ctp (cut up): ctp<e73> (pupal stage) PMID:20080745; ctp<G0371> (pupal stage) PMID:20080745
- tsg (twisted gastrulation): tsg<unspecified> PMID:11180803; tsg<Q143> PMID:11180803; tsg<unspecified> PMID:10727857
- Elp3 (Elongator complex protein 3): Elp3<Ex1> PMID:21288872
- sdt (stardust): sdt<O159> PMID:11180803; sdt<unspecified> PMID:11180803
- l(1)U93 (lethal (1) U93): l(1)U93<U93> PMID:11180803
- mer-on-3 (merlin on 3): mer-on-3<14>; mer-on-3<pi9>
- Idh3b (Isocitrate dehydrogenase 3b): Idh3b<2> PMID:11262243; Idh3b<1> PMID:11262243
- Dif (Dorsal-related immunity factor): Dif<RD.hs> (heat sensitive) PMID:11973616
- ftz-f1 (ftz transcription factor 1): ftz-f1<hs.PW> (heat sensitive) PMID:12453466; ftz-f1<17> PMID:11262243
- arm (armadillo): arm<L51> PMID:11180803
- run (runt): run<D83> PMID:11180803; run<unspecified> PMID:11180803
- peb (pebbled): peb<unspecified> PMID:11180803; peb<D43> PMID:11180803
- mir-14 (mir-14 stem loop): mir-14<Δ1> (pupal stage) PMID:25306920
- Rab26 (Rab26): Rab26<CRISPR> (larval stage) PMID:36600084; Rab26<CRISPR> (prepupal stage) PMID:36600084; Rab26<EYFP> (prepupal stage) PMID:36600084
- srn (stern): srn<88>; srn<p21>; srn<88> PMID:9283598; 1 more
- N (Notch): N<D93> PMID:11180803; N<unspecified> PMID:11180803
- Cbl (Cbl proto-oncogene): Cbl<F165> (somatic clone, third instar larval stage) PMID:26482795; Cbl<F165> (third instar larval stage) PMID:26482795
- put (punt): put<D112> PMID:10727857
- hrm (hermes): hrm<Δ1> (pupal stage) PMID:30318245
- hexe (hexe): hexe<77>
- fog (folded gastrulation): fog<Lo8> PMID:11180803; fog<unspecified> PMID:10727857; fog<unspecified> PMID:11180803
- Eip74EF (Ecdysone-induced protein 74EF): Eip74EF<neo24> PMID:11262243
- Dark (Death-associated APAF1-related killer): Dark<82> PMID:16540507
- amanda (amanda): amanda<19> PMID:9283598
- br (broad): br<rbp-5> PMID:11262243
- pds5 (precocious dissociation of sisters 5): pds5<e6> PMID:16207752; pds5<e3> PMID:16207752
- Antp (Antennapedia): Antp<Aus> PMID:9283598; Antp<Aus>; Antp<p21>
- fkh (fork head): fkh<hs.PJ> PMID:17339378; fkh<RNAi.hs> PMID:17339378
- RecQ4 (RecQ4 helicase): RecQ4<19> PMID:18755177
- brk (brinker): brk<unspecified> PMID:11180803; brk<F124> PMID:11180803; brk<F124> PMID:10727857
- Kap-alpha3 (karyopherin alpha3): Kap-α3<D93> (somatic clone, third instar larval stage) PMID:23840889
- Seipin (seipin): Seipin<null> PMID:21533227
- EcR (Ecdysone receptor): EcR<RNAi.hs.PL> PMID:10985382
- garz (gartenzwerg): garz<Δ137> (embryonic stage) PMID:22302994
- kay (kayak): kay<2> PMID:11973616
- Cds (CDP-diacylglycerol synthase): Cds<1> PMID:21533227
- Cont (Contactin): Cont<ex956> PMID:15459097
- TP53INP (Tumor protein p53 inducible nuclear protein): TP53INP<KO> PMID:20888228
- l(1)C31 (lethal (1) C31): l(1)C31<C31> PMID:11180803
- mali (mali): mali<27>; mali<MN> PMID:9283598
- wash (washout): wash<Δ185> (larval stage) PMID:25754639
- gt (giant): gt<unspecified> PMID:11180803; gt<U52> PMID:10727857; gt<X11> PMID:11180803; 2 more
- Asciz (ASCIZ zinc finger protein): Asciz<EP3709> (pupal stage) PMID:27861562

Further genes annotated to more specific terms (128):
ais, Antp::Scr, Atg17, Atg8a, Awh, bcd, BHD, bib, BRWD3, btsz, Caf1-180, caps, Catsup, Cdk1, chic, Cks85A, cora, corto, crb, CrebA, CycG, da, DCAF12, deltaCOP, Dfd,
Diap1, dlt, dpy, drpr, dsl, Egfr, Eip93F, Elp6, exd, eyg, fand, Fhos, gammaCOP, Grasp65, grim, Gyc76C, Haspin, hid, Hinfp, hkb, Hr3, HUWE1, ida, if, iPLA2-VIA,
Itpr, kto, l(1)air16, l(1)dd3, l(2)gd1, l(2)gl, l(3)psg1, l(3)psg2, l(3)psg3, l(3)psg6, lab, LamC, LanB2, lin-28, lncRNA:CR43356, lqfR, Mcr, Mdh2, MED24, mew, mmy, mora, mr, mTor, Myc,
mys, NAT1, nej, Np, Nrx-IV, Oda, Orc1, Pak, Papss, path, pav, Pex1, pio, PIP4K, Pis, pit, pita, Pkg21D, PolE1, PolE2, Prp40, prtp, Psf2, Pss, Rab2,
Raf, Rala, raw, rept, rib, rpr, Rrp5, rst, sage, scb, Scr, sens, Ser, Sgsf, Skp2, SmD3, smog, ssp, step, Top2, Trf2, trh, trn, Ubqn, Utx,
wb, wg, zip
